GO term: ERBB2 signaling pathway
Species: Rattus norvegicus
Database: Gene Ontology annotations
Description: The series of molecular signals initiated by binding of a ligand to the tyrosine kinase receptor ERBB2 on the surface of a cell. The pathway ends with regulation of a downstream cellular process, e.g. transcription. ERBB2 receptors are themselves unable to bind to ligands, but act as a signal-amplifying tyrosine kinase within a heterodimeric pair.
Identifier: GO:0038128
Synonyms: ERBB2 signalling pathway; HER2 signaling pathway; NEU signaling; receptor tyrosine-protein kinase erbB-2 signaling pathway
Parent terms: is a ERBB signaling pathway
Child terms with annotated genes: ERBB2-ERBB3 signaling pathway (10); ERBB2-EGFR signaling pathway (8); ERBB2-ERBB4 signaling pathway (5)
Aspect: biological process
Evidence codes: IBA biological aspect of ancestor; IEA electronic annotation; ISO sequence orthology

Genes annotated directly (3):
- Nrg1 (neuregulin 1): involved in, ISO
- Cpne3 (copine 3): involved in, IBA; IEA; ISO
- Ptprr (protein tyrosine phosphatase, receptor type, R): involved in, ISO

Further genes annotated to more specific terms (17):
- Egf (epidermal growth factor)
- Mapk3 (mitogen activated protein kinase 3)
- Ereg (epiregulin)
- Btc (betacellulin)
- Map2k1 (mitogen activated protein kinase kinase 1)
- Hbegf (heparin-binding EGF-like growth factor)
- Raf1 (Raf-1 proto-oncogene, serine/threonine kinase)
- Areg (amphiregulin)
- Nrg2 (neuregulin 2)
- Erbb2 (erb-b2 receptor tyrosine kinase 2)
- Egfr (epidermal growth factor receptor)
- Erbb4 (erb-b2 receptor tyrosine kinase 4)
- Tgfa (transforming growth factor alpha)
- Mapk1 (mitogen activated protein kinase 1)
- Map2k2 (mitogen activated protein kinase kinase 2)
- Erbb3 (erb-b2 receptor tyrosine kinase 3)
- Myoc (myocilin)
